# ZNF264

Organism: Homo sapiens
Source: miEAA, miRTarBase mature

microRNAs (232):
hsa-miR-122-5p hsa-miR-98-3p hsa-miR-3921 hsa-miR-6731-5p hsa-miR-302e hsa-miR-4293 hsa-let-7c-5p hsa-miR-1245a hsa-miR-548ah-5p hsa-miR-190a-5p hsa-miR-4325 hsa-miR-32-5p hsa-miR-4284 hsa-miR-6806-3p hsa-miR-603 hsa-miR-650 hsa-miR-20b-5p hsa-miR-624-3p hsa-miR-5696 hsa-miR-143-3p hsa-miR-3678-3p hsa-miR-8085 hsa-miR-1229-3p hsa-miR-4635 hsa-miR-7977
hsa-miR-4786-5p hsa-miR-648 hsa-let-7b-3p hsa-miR-3609 hsa-miR-373-3p hsa-miR-1910-3p hsa-miR-6086 hsa-miR-27b-5p hsa-miR-100-3p hsa-miR-4500 hsa-miR-3168 hsa-miR-513a-3p hsa-miR-4735-5p hsa-miR-6867-5p hsa-miR-1200 hsa-miR-8079 hsa-miR-142-5p hsa-miR-6755-3p hsa-miR-6849-3p hsa-miR-3914 hsa-miR-30c-1-3p hsa-miR-3163 hsa-miR-664b-3p hsa-miR-4796-3p hsa-miR-1303
hsa-miR-302d-3p hsa-miR-1250-3p hsa-miR-4789-5p hsa-miR-5584-3p hsa-miR-2467-3p hsa-miR-449c-5p hsa-miR-106b-5p hsa-miR-4768-3p hsa-let-7f-5p hsa-miR-3925-5p hsa-miR-6729-5p hsa-miR-4742-5p hsa-miR-8485 hsa-let-7b-5p hsa-miR-25-5p hsa-miR-6770-3p hsa-miR-5590-3p hsa-let-7a-5p hsa-miR-3689b-3p hsa-miR-590-3p hsa-miR-4649-5p hsa-miR-106a-5p hsa-miR-574-5p hsa-miR-1185-1-3p hsa-miR-6511a-5p
hsa-miR-4457 hsa-miR-513c-3p hsa-miR-30e-5p hsa-miR-381-3p hsa-miR-3191-5p hsa-miR-362-3p hsa-miR-130b-3p hsa-miR-3689e hsa-miR-301a-5p hsa-miR-3689f hsa-miR-4775 hsa-miR-3976 hsa-miR-573 hsa-miR-1277-5p hsa-miR-3154 hsa-miR-92b-3p hsa-miR-92a-3p hsa-let-7f-2-3p hsa-miR-4795-5p hsa-miR-302b-3p hsa-miR-7162-3p hsa-miR-6780a-5p hsa-miR-8086 hsa-miR-1247-3p hsa-miR-6788-5p
hsa-let-7e-5p hsa-miR-1827 hsa-miR-4673 hsa-miR-3612 hsa-miR-4538 hsa-miR-1273h-3p hsa-miR-7-5p hsa-miR-889-3p hsa-miR-548ao-5p hsa-miR-579-3p hsa-miR-4789-3p hsa-miR-7703 hsa-miR-378a-5p hsa-miR-25-3p hsa-let-7g-5p hsa-miR-3131 hsa-miR-142-3p hsa-miR-372-3p hsa-miR-4537 hsa-miR-30d-5p hsa-miR-383-3p hsa-miR-3606-3p hsa-miR-526b-3p hsa-miR-6771-3p hsa-miR-2117
hsa-miR-4771 hsa-miR-302a-3p hsa-miR-30c-2-3p hsa-miR-548ax hsa-miR-6878-5p hsa-miR-93-5p hsa-miR-6864-3p hsa-miR-301b-5p hsa-miR-363-3p hsa-miR-3179 hsa-miR-2682-5p hsa-miR-205-3p hsa-miR-17-5p hsa-miR-484 hsa-miR-30b-3p hsa-miR-548p hsa-miR-6088 hsa-miR-4468 hsa-let-7i-5p hsa-miR-367-3p hsa-let-7d-5p hsa-miR-329-3p hsa-miR-302f hsa-let-7a-3p hsa-miR-628-5p
hsa-miR-1273h-5p hsa-miR-30b-5p hsa-miR-520e-3p hsa-miR-4453 hsa-miR-382-5p hsa-miR-4313 hsa-miR-202-3p hsa-miR-520b-3p hsa-miR-340-5p hsa-miR-6779-5p hsa-miR-335-3p hsa-miR-125b-2-3p hsa-miR-3689b-5p hsa-miR-1-3p hsa-miR-4257 hsa-miR-98-5p hsa-miR-190a-3p hsa-miR-5692a hsa-miR-3928-5p hsa-miR-8062 hsa-miR-611 hsa-miR-660-3p hsa-miR-769-5p hsa-miR-5011-5p hsa-miR-302c-3p
hsa-miR-519d-3p hsa-miR-544b hsa-miR-3926 hsa-miR-153-5p hsa-miR-3672 hsa-miR-495-5p hsa-miR-30a-5p hsa-miR-1185-2-3p hsa-miR-5193 hsa-miR-6715a-3p hsa-miR-3674 hsa-miR-4770 hsa-miR-4282 hsa-miR-3689a-3p hsa-miR-1255b-2-3p hsa-miR-6856-5p hsa-let-7f-1-3p hsa-miR-30c-5p hsa-miR-3689c hsa-miR-6874-3p hsa-miR-4433b-3p hsa-miR-377-5p hsa-miR-4458 hsa-miR-8075 hsa-miR-520a-3p
hsa-miR-148b-5p hsa-miR-4649-3p hsa-miR-548au-3p hsa-miR-4324 hsa-miR-6765-3p hsa-miR-3943 hsa-miR-143-5p hsa-miR-20a-5p hsa-miR-4433a-3p hsa-miR-4653-5p hsa-miR-127-5p hsa-miR-6758-5p hsa-miR-520d-3p hsa-miR-4645-5p hsa-miR-511-3p hsa-miR-146a-3p hsa-miR-3944-5p hsa-miR-190b-5p hsa-miR-7844-5p hsa-miR-3689a-5p hsa-miR-4730 hsa-miR-449c-3p hsa-miR-6715b-3p hsa-miR-3616-5p hsa-miR-24-3p
hsa-miR-520c-3p hsa-miR-300 hsa-miR-3974 hsa-miR-548s hsa-miR-4666a-3p hsa-miR-513b-5p hsa-miR-34b-5p
